# positive regulation of inflammatory response

Organism: Homo sapiens
Source: Gene Ontology annotations
Aspect: biological process
Evidence codes: IBA biological aspect of ancestor; IC inferred by curator; IDA direct assay; IEA electronic annotation; IEP expression pattern; IGI genetic interaction; IMP mutant phenotype; ISS sequence or structural similarity; NAS non-traceable author statement; TAS traceable author statement

Any process that activates or increases the frequency, rate or extent of the inflammatory response.

Genes annotated directly (90):
- AGT (angiotensinogen): involved in, TAS PMID:17159080; IDA PMID:17906677
- AGTR1 (angiotensin II receptor type 1): involved in, TAS PMID:17159080
- AIM2 (absent in melanoma 2): involved in, NAS PMID:24630722
- APP (amyloid beta precursor protein): involved in, IMP PMID:29961672
- CARD8 (caspase recruitment domain family member 8): involved in, IMP PMID:33053349
- CASP1 (caspase 1): involved in, IDA PMID:12191486; IDA PMID:15326478; NAS PMID:21918512; NAS PMID:24630722; 3 more
- CASP12 (caspase 12 (gene/pseudogene)): involved in, IBA
- CASP4 (caspase 4): involved in, IDA PMID:33377178; IDA PMID:34671164; IDA PMID:37993712; IDA PMID:37993714; 1 more
- CASP5 (caspase 5): involved in, IBA
- CCL1 (C-C motif chemokine ligand 1): involved in, IDA (occurs in CD4-positive helper T cell) PMID:28972028
- CCL15 (C-C motif chemokine ligand 15): involved in, IDA PMID:23125416
- CCL7 (C-C motif chemokine ligand 7): involved in, IDA PMID:38417634
- CCN4 (cellular communication network factor 4): involved in, IDA PMID:25281430
- CCR1 (C-C motif chemokine receptor 1): involved in, IDA PMID:23125416; IDA PMID:38417634
- CD4 (CD4 molecule): involved in, NAS PMID:9422780
- CD47 (CD47 molecule): involved in, IEA; IBA
- CX3CL1 (C-X3-C motif chemokine ligand 1): involved in, IEP PMID:11777952
- DDT (D-dopachrome tautomerase): involved in, IC PMID:21817065
- DEFB114 (defensin beta 114): involved in, IMP PMID:23482568
- ETS1 (ETS proto-oncogene 1, transcription factor): involved in, IDA (occurs in blood vessel endothelial cell) PMID:21310411
- GNA14 (G protein subunit alpha 14): involved in, IDA PMID:23125416
- GPSM3 (G protein signaling modulator 3): involved in, IBA
- GSDMD (gasdermin D): involved in, IDA (part of pyroptotic cell death) PMID:32109412; IDA PMID:33883744; IDA (part of pyroptotic inflammatory response) PMID:33883744; IDA (part of pyroptotic cell death) PMID:33883744; 1 more
- GZMK (granzyme K): involved in, IDA PMID:33271118; IDA PMID:39614076; IDA PMID:39814882; IDA PMID:39914456; 1 more
- HYAL2 (hyaluronidase 2): involved in, IDA (occurs in monocyte) PMID:19443707
- IFI35 (interferon induced protein 35): involved in, IDA PMID:29038465; IEA
- IFNG (interferon gamma): involved in, IDA (occurs in M1 macrophage) PMID:30634164
- IL12B (interleukin 12B): involved in, IC PMID:16482511
- IL13 (interleukin 13): involved in, IMP PMID:24220297; IEA
- IL15 (interleukin 15): involved in, IC PMID:16482511
- IL16 (interleukin 16): involved in, IDA (occurs in macrophage) PMID:30634164; NAS PMID:9422780; IBA
- IL17RA (interleukin 17 receptor A): involved in, IDA PMID:33723527; IEA
- IL18 (interleukin 18): involved in, IC PMID:16482511; ISS; IEA
- IL1A (interleukin 1 alpha): involved in, NAS PMID:33482337
- IL1B (interleukin 1 beta): involved in, NAS PMID:26656658; IGI with RNAcentral:URS0000424278_9606 (occurs in astrocyte) PMID:29384235
- IL1R1 (interleukin 1 receptor type 1): involved in, NAS PMID:26656658; NAS PMID:33482337
- IL1RAP (interleukin 1 receptor accessory protein): involved in, NAS PMID:26656658; NAS PMID:33482337
- IL2 (interleukin 2): involved in, IC PMID:16482511
- IL21 (interleukin 21): involved in, IC PMID:16482511
- IL23A (interleukin 23 subunit alpha): involved in, IC PMID:16482511
- IL33 (interleukin 33): involved in, IBA; IEA; ISS PMID:19841166
- LGALS1 (galectin 1): involved in, IDA PMID:12730878
- LILRA5 (leukocyte immunoglobulin like receptor A5): involved in, IDA (occurs in monocyte) PMID:12393390; IDA (occurs in peripheral blood mononuclear cell) PMID:19009525
- LPL (lipoprotein lipase): involved in, IMP (occurs in macrophage; part of low-density lipoprotein particle mediated signaling) PMID:25149060; ISS (occurs in macrophage); IEA
- MAP3K8 (mitogen-activated protein kinase kinase kinase 8): involved in, IDA PMID:16424369
- MAPK13 (mitogen-activated protein kinase 13): involved in, IMP PMID:19279008
- MDK (midkine): involved in, IMP PMID:22323540
- MGST2 (microsomal glutathione S-transferase 2): involved in, NAS PMID:23409838
- MIR126 (microRNA 126): involved in, ISS (occurs in spinal cord)
- MIR144 (microRNA 144): involved in, IDA PMID:24733347
- MIR181B1 (microRNA 181b-1): involved in, IGI with FPR2 (occurs in macrophage) PMID:25505240
- MIR21 (microRNA 21): acts upstream of, ISS (occurs in retina) PMID:28270521 | involved in, IMP (part of response to laminar fluid shear stress; occurs in blood vessel endothelial cell) PMID:21636785
- MIR22 (microRNA 22): involved in, IDA (occurs in endothelial cell of umbilical vein) PMID:28112401
- MIR92A1 (microRNA 92a-1): involved in, ISS (occurs in aortic endothelial cell)
- NAIP (NLR family apoptosis inhibitory protein): involved in, NAS PMID:21918512
- NEAT1 (nuclear paraspeckle assembly transcript 1): involved in, IMP PMID:28379604
- NFKBIA (NFKB inhibitor alpha): involved in, IDA PMID:25038658
- NFKBIZ (NFKB inhibitor zeta): involved in, IMP (occurs in monocyte; part of cellular response to lipopolysaccharide) PMID:23071313
- NINJ1 (ninjurin 1): involved in, IDA PMID:26677008
- NLRC4 (NLR family CARD domain containing 4): involved in, NAS PMID:21918512
- NLRP1 (NLR family pyrin domain containing 1): involved in, IDA PMID:12191486
- NLRP12 (NLR family pyrin domain containing 12): involved in, NAS PMID:12019269
- NLRP3 (NLR family pyrin domain containing 3): involved in, IDA PMID:25686105; NAS PMID:29255148; IDA PMID:31086327; IDA PMID:31086329; 5 more
- NLRP6 (NLR family pyrin domain containing 6): involved in, IDA PMID:33377178; IEA
- OSM (oncostatin M): involved in, IDA (occurs in CD4-positive helper T cell) PMID:28972028; IBA
- PDCD4 (programmed cell death 4): involved in, ISS; ISS (part of cellular response to lipopolysaccharide); IEA
- PLA2G2A (phospholipase A2 group IIA): involved in, TAS PMID:18827909
- PLA2G7 (phospholipase A2 group VII): involved in, TAS PMID:8624782
- PYCARD (PYD and CARD domain containing): involved in, IDA PMID:12191486; NAS PMID:21918512; NAS PMID:24630722; NAS PMID:29255148; 1 more
- RIPK1 (receptor interacting serine/threonine kinase 1): involved in, IMP PMID:31827280; IEA
- S100A12 (S100 calcium binding protein A12): involved in, TAS PMID:18443896
- S100A8 (S100 calcium binding protein A8): involved in, IDA PMID:12626582
- S100A9 (S100 calcium binding protein A9): involved in, IDA PMID:12626582
- SERPINE1 (serpin family E member 1): involved in, IGI with UniProtKB:P22777 PMID:17032919
- SETD4 (SET domain containing 4): involved in, ISS; IBA; IEA
- SNCA (synuclein alpha): involved in, IDA (part of cellular response to stress; occurs in CA3 field of hippocampus) PMID:25533483
- STAT3 (signal transducer and activator of transcription 3): involved in, IDA PMID:23125416
- SYK (spleen associated tyrosine kinase): involved in, IDA PMID:26708990
- TGFB1 (transforming growth factor beta 1): involved in, IMP (part of cellular response to low-density lipoprotein particle stimulus; occurs in endothelial cell of umbilical vein) PMID:32141990
- TLR2 (toll like receptor 2): involved in, IDA PMID:19740627; IGI with RNAcentral:URS000006FDD4_9606 (occurs in synovial cell; occurs in layer of synovial tissue; occurs in knee joint) PMID:28078022
- TLR3 (toll like receptor 3): involved in, IDA PMID:19740627
- TLR4 (toll like receptor 4): involved in, IDA PMID:19740627; IMP (occurs in macrophage derived foam cell) PMID:21329689; IEA
- TLR7 (toll like receptor 7): involved in, IDA PMID:19740627
- TLR9 (toll like receptor 9): involved in, IDA PMID:19740627
- TNF (tumor necrosis factor): involved in, TAS PMID:24966471
- TNFSF4 (TNF superfamily member 4): involved in, IDA PMID:20844189
- TRADD (TNFRSF1A associated via death domain): involved in, IMP (part of cellular response to tumor necrosis factor) PMID:25732226
- TSLP (thymic stromal lymphopoietin): involved in, IMP PMID:17242164; IBA
- TTC1 (tetratricopeptide repeat domain 1): involved in, TAS PMID:23125416; IEA
- WNT5A (Wnt family member 5A): involved in, IMP PMID:18174455

Genes annotated directly: involved in, IEA (10):
CCL24 CEBPB CLOCK HTR2A IL33R LDLR LGALS2 TLR6 TNFSF18 TRPV4

Genes annotated directly: involved in, ISS (10):
- ZBP1 (Z-DNA binding protein 1)
- TNIP1 (TNFAIP3 interacting protein 1)
- DHX9 (DExH-box helicase 9)
- TNFRSF1A (TNF receptor superfamily member 1A)
- ZP3 (zona pellucida glycoprotein 3)
- NKG7 (natural killer cell granule protein 7)
- FEM1A (fem-1 homolog A)
- PTGER4 (prostaglandin E receptor 4)
- CCL3 (C-C motif chemokine ligand 3)
- PDE2A (phosphodiesterase 2A)

Genes annotated directly: involved in, ISS; IEA (8):
- ABCC1 (ATP binding cassette subfamily C member 1 (ABCC1 blood group))
- CAMK2N1 (calcium/calmodulin dependent protein kinase II inhibitor 1)
- CCR2 (C-C motif chemokine receptor 2)
- CEBPA (CCAAT enhancer binding protein alpha)
- GPR4 (G protein-coupled receptor 4)
- NAPEPLD (N-acyl phosphatidylethanolamine phospholipase D)
- NLRP10 (NLR family pyrin domain containing 10)
- NMI (N-myc and STAT interactor)

Complexes and other annotated entities (15):
- AIM2 inflammasome: involved in, NAS PMID:24630722
- Amyloid-beta protein 42 oligomeric complex: involved in, IGI with UniProtKB:Q9QUN7 (occurs in mononuclear phagocyte) PMID:22198949
- Caspase-1 complex: involved in, IDA PMID:12191486
- Galectin-1 complex: involved in, IDA PMID:12730878
- hsa-miR-155-5p: acts upstream of, ISS (part of cellular response to hypoxia); ISS (occurs in heart); ISS (part of cellular response to virus; occurs in myocardium)
- Interleukin-1 alpha-membrane-bound receptor type 1 complex: involved in, NAS PMID:33482337
- Interleukin-1 alpha-soluble receptor type 1 complex: involved in, NAS PMID:33482337
- Interleukin-1 beta ligand-membrane bound receptor type 1 complex: involved in, NAS PMID:26656658
- Interleukin-1 beta ligand-soluble receptor type 1 complex: involved in, NAS PMID:26656658
- Interleukin-16 receptor-ligand complex: involved in, NAS PMID:9422780
- NLRC4 inflammasome: involved in, NAS PMID:21918512
- NLRP1 inflammasome: involved in, IDA PMID:12191486
- NLRP3 inflammasome: involved in, NAS PMID:29255148
- Precursor interleukin-1 alpha-membrane-bound receptor type 1 complex: involved in, NAS PMID:33482337
- Precursor interleukin-1 alpha-soluble receptor type 1 complex: involved in, NAS PMID:33482337

Further genes annotated to more specific terms (51):
MMP8, GRN, MIR206, PTGER3, TAC1, STAP1, TNFSF11, LRRK2, BTK, OSMR, C2CD4B, TREM2, CD24, ZDHHC9, GBP5, NUPR1, VAMP8, IL6, GBP2, CD81, MAPK3, TAFA3, NPY5R, CCR7, PTGS2,
KARS1, C2CD4A, HLA-E, IL6ST, CCL5, LBP, MIR142, RPS19, PARK7, FFAR2, TNFRSF11A, FFAR3, PLA2G3, CREB3L3, TRAF2, CASP3, TTBK1, MAPK1, GBP3, VAMP7, PLCG2, TRAF1, ZDHHC5, SNX4, GBP1,
ADAM8

Identifier: GO:0050729
Synonyms: up regulation of inflammatory response; up-regulation of inflammatory response; upregulation of inflammatory response
Parent terms: is a positive regulation of defense response; is a positive regulation of response to external stimulus; is a regulation of inflammatory response
Regulates: positively regulates inflammatory response
Child terms with annotated genes: positive regulation of acute inflammatory response (24); positive regulation of inflammatory response to antigenic stimulus (7); positive regulation of leukotriene production involved in inflammatory response (1); positive regulation of respiratory burst involved in inflammatory response (2); positive regulation of inflammatory response to wounding (4); positive regulation of pyroptotic inflammatory response (10); positive regulation of neuroinflammatory response (21); positive regulation of histamine secretion by mast cell (4)
